Portal hypertension
Homo sapiens, Enrichr library Rare Diseases AutoRIF Gene Lists

Set type: genes associated with a disease
Resource: https://amp.pharm.mssm.edu/geneshot/

Genes (116):
ABCB4, ABO, ACE, ACE2, ACTA2, ACVRL1, ADAMTS13, ADRB2, AFP, AGA, AIP, ALB, ANG, APC, APLN, ARRB2, ASL, ATM, AVP, BAD, BAX, BCR, BID, C3, CA2,
CAD, CASP3, CAST, CCL4, CCN2, CD14, CD163, CD34, CD4, CD68, CFD, CFTR, CIC, COIL, COL1A1, CRB3, CRP, CXCL9, DAO, EGFR, ESD, EVL, F2, F3, FAS,
FES, FOS, GAN, GFAP, GPBAR1, GPI, GRP, HBA1, HCCS, HGF, HIF1A, HMOX1, HP, IDE, IL10, IL6, ITCH, JAK2, KIT, KLF2, KY, LBP, MAL, MARCO, MARS1,
MIP, MMP9, MSC, MTHFR, MTOR, NMS, NOS2, NOS3, PAH, PCNA, PDGFB, PDGFRB, PHB1, PKD2, PKHD1, POLE, POR, PTGS2, PTH, PTS, PVR, RAN, RELA, REN, RHO,
RHOA, ROCK2, SMS, SRI, STAT3, STS, TG, TGFB1, TIMP1, TLR4, TNF, TPO, TTPA, VEGFA, VIP, VWF
